chemokine-mediated signaling pathway
Homo sapiens, Harmonizome dataset GO Biological Process Annotations 2025

A series of molecular signals initiated by the binding of a chemokine to a receptor on the surface of a cell, and ending with regulation of a downstream cellular process, e.g. transcription. (Gene Ontology, GO_0070098)

Link: http://amigo.geneontology.org/amigo/term/GO:0070098
Set type: biological process
Association: gene-biological process associations from curated gene annotations
Measurement: association by literature curation

Genes (48):
- CCL16 (C-C motif chemokine ligand 16)
- CCL18 (C-C motif chemokine ligand 18)
- CCL11 (C-C motif chemokine ligand 11)
- GPR75 (G protein-coupled receptor 75)
- GPR35 (G protein-coupled receptor 35)
- LYN (LYN proto-oncogene, Src family tyrosine kinase)
- CCL13 (C-C motif chemokine ligand 13)
- CCL22 (C-C motif chemokine ligand 22)
- CCL3L1 (C-C motif chemokine ligand 3 like 1)
- CXCL10 (C-X-C motif chemokine ligand 10)
- CCL24 (C-C motif chemokine ligand 24)
- STAT5A (signal transducer and activator of transcription 5A)
- PTK2B (protein tyrosine kinase 2 beta)
- CCR2 (C-C motif chemokine receptor 2)
- XCL1 (X-C motif chemokine ligand 1)
- CX3CL1 (C-X3-C motif chemokine ligand 1)
- THPO (thrombopoietin)
- CCL2 (C-C motif chemokine ligand 2)
- CCL1 (C-C motif chemokine ligand 1)
- CCL4L1 (C-C motif chemokine ligand 4 like 1)
- TFF2 (trefoil factor 2)
- CCL7 (C-C motif chemokine ligand 7)
- CCL14 (C-C motif chemokine ligand 14)
- CCL23 (C-C motif chemokine ligand 23)
- STK39 (serine/threonine kinase 39)
- FOXC1 (forkhead box C1)
- CCL8 (C-C motif chemokine ligand 8)
- CCL21 (C-C motif chemokine ligand 21)
- CCR1 (C-C motif chemokine receptor 1)
- OXSR1 (oxidative stress responsive kinase 1)
- CXCL12 (C-X-C motif chemokine ligand 12)
- ACKR3 (atypical chemokine receptor 3)
- CCL19 (C-C motif chemokine ligand 19)
- JAK2 (Janus kinase 2)
- CCL4 (C-C motif chemokine ligand 4)
- CCL3 (C-C motif chemokine ligand 3)
- CCL26 (C-C motif chemokine ligand 26)
- CIB1 (calcium and integrin binding 1)
- XCL2 (X-C motif chemokine ligand 2)
- RBM15 (RNA binding motif protein 15)
- CCL25 (C-C motif chemokine ligand 25)
- CXCL9 (C-X-C motif chemokine ligand 9)
- CCL15 (C-C motif chemokine ligand 15)
- SH2B3 (SH2B adaptor protein 3)
- MPL (MPL proto-oncogene, thrombopoietin receptor)
- CCL5 (C-C motif chemokine ligand 5)
- WNK1 (WNK lysine deficient protein kinase 1)
- CXCL11 (C-X-C motif chemokine ligand 11)
